Organism: Caenorhabditis elegans
Source: WormEnrichr library Anatomy GeneRIF Predicted zscore
Set type: genes predicted for the term from their co-expression with genes already linked to it

Genes (200):
afd-1, alg-2, ama-1, ani-1, apr-1, arid-1, arrd-4, attf-3, B0511.12, baz-2, bed-2, bet-1, bet-2, bltp-2, C05D9.7, C06B8.7, C16H3.3, C52B9.8, cam-1, cbp-1, ccr-4, cdc-14, cdc-25.2, cdh-4, ced-11,
ced-9, ceh-20, ceh-58, cfz-2, chd-3, chd-7, cht-1, cip-2A, citk-1, clec-78, cls-3, cnk-1, cnt-2, coh-1, col-121, crb-1, csk-1, daf-1, daf-19, ddr-2, dgn-1, din-1, dip-2, dlg-1, dpy-17,
dpy-21, dpy-22, dpy-27, dpy-28, ebax-1, EEED8.15, efn-4, egl-27, egl-46, emb-5, exc-4, eya-1, F12F6.1, F14B4.1, F31A3.5, F33E2.5, F44F1.6, F46H5.4, F47G4.4, F52G3.1, F53B3.5, fbxc-40, fbxc-51, flcn-1, fzr-1,
gei-4, gei-8, gex-2, gogo-1, grdn-1, hbl-1, hcp-6, hmp-1, hmp-2, hmr-1, hrpa-1, hrpr-1, icp-1, ifa-3, igcm-3, inx-3, jmjd-2, K09F5.6, K10C3.4, kal-1, lam-3, lat-1, ldb-1, let-418, let-502,
let-526, let-711, lgl-1, lin-13, lin-36, lin-66, lron-11, mab-20, magi-1, mbk-2, mcd-1, mec-8, mel-11, mel-28, mep-1, mig-38, mrck-1, mtm-3, ncam-1, nlr-1, noca-1, nono-1, osg-1, par-3, pbrm-1,
pha-4, phf-10, pis-1, pkn-1, plx-1, plx-2, pop-1, ppm-1.D, pqe-1, pqn-15, pqn-20, pqn-41, pqn-59, pqn-65, pqn-80, pqn-87, prp-8, R09E10.5, rbr-2, rho-1, rig-4, rin-1, sam-10, sax-3, sax-7,
scc-3, sdn-1, set-16, set-19, set-26, skr-21, sma-1, smc-3, smc-4, snrp-200, sop-2, sop-3, sor-1, spat-3, spc-1, src-1, ssl-1, sto-1, sup-17, sup-26, sup-37, sur-2, swsn-1, swsn-4, swsn-7,
syd-2, syg-2, T09B4.5, T26C12.3, tam-1, ten-1, tlk-1, tol-1, top-2, tres-1, trr-1, tsct-2, unc-34, unc-40, unc-70, unc-71, unc-84, vab-1, wnk-1, xpo-1, Y48G1C.8, Y49A10A.2, Y50D7A.8, zfp-1, ztf-6

Gene set: anterior-posterior
